L-aspartate:2-oxoglutarate transaminase activity
Xenopus laevis, Gene Ontology annotations

Catalysis of the reaction: L-aspartate + 2-oxoglutarate = oxaloacetate + L-glutamate.

Identifier: GO:0004069
Synonyms: L-aspartate:2-oxoglutarate aminotransferase activity
Parent terms: is a amino acid transaminase activity
Aspect: molecular function
Evidence codes: IEA electronic annotation

Genes annotated directly (3):
- got2.L (glutamic-oxaloacetic transaminase 2 L homeolog): enables, IEA
- got1.S (glutamic-oxaloacetic transaminase 1 homeolog): enables, IEA
- got2.S (glutamic-oxaloacetic transaminase 2 S homeolog): enables, IEA
